microRNA set: UCUCGGG
Species: Rattus norvegicus
Database: miEAA, miRBase Seed family mature

microRNAs (1):
rno-miR-678
